Relations of Homo sapiens SLC26A10P in curated interaction databases, through Pathway Commons

SLC26A10P interacts with TRIM25 (BioGRID) [PMID 29117863].